Transcription factor: DLX1 (distal-less homeobox 1)
Species: Homo sapiens
Database: ChEA3 tissue library, retina
Content: genes co-expressed with the factor in samples of this tissue

Co-expressed genes (299):
DLX2, ATOH7, POU4F2, CNTN2, SP8, SLC18A2, ELAVL4, SAA3P, RP11-166N6.3, HEY1, FAR2, RP11-166N6.1, SLIT1, BHMT, SLC38A4, S1PR3, NHLH2, TTC29, PLEKHG4B, POU6F2, KLHL1, LGR5, SPSB4, RP11-551L14.8, ABCB11,
SFRP2, RP11-599J14.2, FGF19, CTC-278L1.1, LRRC55, GNAT3, KCNMB2, SLIT2, FIGN, HMGCR, CFAP95, TENM3, RP13-685P2.8, RP11-113D6.3, ELAVL2, SOX11, PLEKHG1, CTD-2318O12.1, RAB31, NUP210P3, NASP, BCL7A, RNF10P1, RP11-551L14.7, TMEM169,
NDST4, HMGCS1, NKAIN1, AGPAT4, RNF175, ACAT2, ZFTA, TRIM45, CCNA1, CNTN6, TFAP2D, GPR161, KLF7, FGFBP3, MSH5-SAPCD1, SIT1, GLI1, EBF1, NKAIN3, CTD-2335O3.2, MTMR9LP, SCUBE3, RP11-22B23.2, ISL1, TOX,
RP11-357G3.2, GREB1, NHLH1, CHRNB3, RP11-57G22.1, TEX26, SYT7, MACROH2A2, RP11-248C1.3, AC060834.2, NAP1L1, GAL3ST4, PRSS46P, MSANTD3-TMEFF1, NPY5R, TSGA10IP, ENKUR, UBTD2, FNDC5, TUBB, ZBBX, RP13-685P2.7, RP11-90P16.1, GAP43, AP3M1,
NDST3, LMNB1, FOXN4, PDCL3P5, LRRC10B, IRX2, CAVIN4, RFPL4B, P2RX3, FOXI3, RP6-24A23.6, IRS4, TMEM81, HNRNPA0, DCC, CALM2, CRYGEP, STMN2, SMAD9, XPR1, TUBA1A, THBS3, ONECUT2, SDK1, CHD4,
TDRD10, RASSF10, NSG1, EBF3, TMEFF1, TEKT2, GAB2, ZBTB39, HDAC2, SMTNL1, ZSWIM2, EFNA5, TMSB15B, COL9A1, SAPCD1, POU3F1, SEPHS1, ATP6V1B1, TMEM131L, RP11-412B14.2, RPIA, LRFN5, TRIM71, KCNE5, WASF1,
SCHIP1, DNAI1, EPHA6, ZNF618, ANKRD50, MLLT11, CPAP, INSRR, ZIC5, TMSB15A, CNR1, NAALAD2, STX7, ELOCP21, ARL6IP6, CDCA7, NEK3, SESTD1, FZD5, PRPH, SMAD1, SMARCD1, H2BW2, HNRNPA1L2, TEX21P,
CDC7, METAP1D, HNRNPA1, RP11-646I19.1, HMGB2, POU4F3, DCX, RP11-1042B17.4, PTF1A, DPYSL5, KIF15, KLHL14, KHDRBS1, AC093698.4, RP11-472F14.4, SHISA6, ZDHHC11, SAXO4, HMGB3, DTX4, DACH2, CD24, RP11-524C21.1, MRGPRX4, CYP2R1,
ZIC2, CNIH2, PLK4, DUX4L52, MMRN1, CEP41, FNBP1L, TUBB2B, TAS2R6P, FXYD6-FXYD2, STX1A, CNOT10, E2F5, RMI2, PRSS45P, HBE1, ENOX2, SLITRK5, NAGK, RP1-13D10.5, E2F8, COL2A1, ADAM11, TEKT1, CCDC112,
RP11-812D23.1, PAX6, RPL31P54, ZNF697, IPMKP1, FCF1P2, CXCR4, ATXN7L2, SKIDA1, AGER, CASP6, SLC6A2, CA8, TIMELESS, RFC5, LDLRAD3, RP11-732A19.1, PBX2, RP11-885L14.1, CALHM4, ODF2, TSN, DYNC1I2, PHTF1, RP5-874C20.7,
MSANTD2, EGFEM1P, CCNYL1, AC005534.6, CTD-2007H13.1, MED30, TAFA2, IGLV7-46, EXOSC8, CBX5, FAM107B, ARHGAP19, MICAL1, ZC2HC1A, KCTD16, CCDC34, ENY2, NPPA, GLYATL1P2, SQLE, KLRA1P, RBM17, RFC4, PPM1AP1, PDE7A,
GALP, SPAG17, KCNMB4, HNRNPD, AC008522.1, ZNF827, YWHAZ, MARCKSL1, STMN1, KLHL35, GLI2, MYO16, MAP4K4, PRPS1P2, PLEKHA8, FRRS1L, RPA2P3, NSD2, NAA40, CNTN5, CRB3P1, RP1-57E3.1, PGM2L1, C6orf118
